Organism: Rattus norvegicus
Source: Rat Genome Database disease ontology annotations
Evidence codes: ISO sequence orthology

Genes annotated directly (2):
- Lrmda (leucine rich melanocyte differentiation associated): ISO from OMIM; ISO from ClinVar PMID:23395477
- Wdr45 (WD repeat domain 45): ISO from ClinVar PMID:23176820

Disease: oculocutaneous albinism type VII
An oculocutaneous albinism that has material basis in an autosomal recessive mutation of C10orf11 on chromosome 10q22.2-q22.3.
Identifier: DOID:0070100
Synonyms: OCA7; oculocutaneous albinism type 7
Parent terms: is a Nonsyndromic Oculocutaneous Albinism
